Organism: Rattus norvegicus
Source: Gene Ontology annotations
Aspect: biological process
Evidence codes: IEA electronic annotation; ISO sequence orthology; ISS sequence or structural similarity; NAS non-traceable author statement

Genes annotated directly (7):
- Abcg2 (ATP binding cassette subfamily G member 2): acts upstream of or within, ISO
- Flvcr2 (FLVCR choline and putative heme transporter 2): acts upstream of or within, ISO | acts upstream of or within positive effect, ISO | involved in, ISS; ISO
- Slc22a1 (solute carrier family 22 member 1): involved in, NAS (has input 1-methyl-4-phenyl-1,2,3,6-tetrahydropyridine; part of cellular detoxification) PMID:20477935
- Slc22a2 (solute carrier family 22 member 2): involved in, NAS (has input 1-methyl-4-phenyl-1,2,3,6-tetrahydropyridine; part of cellular detoxification) PMID:20477935
- Slc22a5 (solute carrier family 22 member 5): involved in, IEA; ISO
- Slc2a1 (solute carrier family 2 member 1): acts upstream of or within, ISO | involved in, ISO
- Slc5a6 (solute carrier family 5 member 6): involved in, IEA; ISO

Genes annotated directly: involved in, ISO (6):
- Ager (advanced glycosylation end product-specific receptor)
- Lrp1 (LDL receptor related protein 1)
- Slc16a2 (solute carrier family 16 member 2)
- Slc1a5 (solute carrier family 1 member 5)
- Slc2a3 (solute carrier family 2 member 3)
- Slc5a1 (solute carrier family 5 member 1)

Further genes annotated to more specific terms (14):
Abcb1a, Abcb1b, Abcc1, Abcc2, Abcg3l2, Abcg3l4, Cd36, Cd36l1, Fabp5, Gbp6, LOC134486712, Mfsd2a, Slc27a1, Slc27a4

GO term: transport across blood-brain barrier
The directed movement of substances (e.g. macromolecules, small molecules, ions) through the blood-brain barrier.
Identifier: GO:0150104
Synonyms: transport across BBB; transport across blood brain barrier
Parent terms: is a vascular transport
Child terms with annotated genes: lipid transport across blood-brain barrier (7); xenobiotic transport across blood-brain barrier (8)
